Organism: Xenopus laevis
Source: Alliance of Genome Resources disease annotations
Evidence codes: IEA electronic annotation

Associated genes (2):
- stk11.L (serine/threonine kinase 11 L homeolog): implicated via orthology, IEA based on STK11 (Hsa)
- stk11.S (serine/threonine kinase 11 S homeolog): implicated via orthology, IEA based on STK11 (Hsa)

Disease: cervical mucinous adenocarcinoma
A cervical adenocarcinoma that derives from mucin producing epithelial cells.
Identifier: DOID:3701
Parent terms: is a mucinous adenocarcinoma; is a cervical adenocarcinoma
